Relations of Homo sapiens ELK4 in MSigDB transcription factor motif sets, through Pathway Commons

ELK4 has its expression controlled by E4F1; ELK1; ETS2; ETV4; ETV7; GABPA; GABPB1; GABPB2; HAND1; IRF1; IRF7; IRF8; NKX2-1; PAX8.